PcPL part of the periaqueductal gray
Mus musculus (genes given as human orthologs), Harmonizome dataset Allen Brain Atlas Adult Mouse Brain Tissue Gene Expression Profiles

Set type: tissue
Association: gene-tissue associations by differential expression of gene across tissues
Measurement: gene expression by in situ hybridization

High expression (1018):
CTNNA3 DRC3 SPATA18 LRATD2 METTL27 ODAD3 YWHAG FOXJ1 TTLL6 GABBR1 NPR1 C22orf23 CFAP43 HMCN1 ODAD2 C20orf96 CEBPG SAXO2 RWDD3 NADK PTGDR2 SLC25A18 SQLE ARMCX1 DNAH6
CFAP100 UBAP2 BDH2 KIF27 ZBBX SLITRK6 RSPH4A CASKIN1 PPIL6 IKZF4 DNAJB13 DYNLT4 EEF2KMT CDHR4 LEFTY2 B3GNT1 HSD17B6 DNAH5 MEIG1 SPAG8 TOM1L1 CCR8 STOML3 HARBI1 CFAP141
TULP3 ARMC3 SPP2 CFAP161 TYMP DEF8 CFAP52 INSL6 SLC51B NECAB3 AS3MT DYDC2 USH2A DALRD3 SNTB1 IP6K1 TAF4B CCDC89 TEKT4 DRC1 KCTD14 ENKUR C10orf53 CPNE3 CCDC171
VWA3A GNRHR CEP128 ARL4A RAB34 GTPBP1 PKD2L2 FADS1 PCED1B CA3 ZNF384 PDCD1LG2 CCSER1 CFAP221 FRMPD2 NEDD9 KLK14 ITGA2B MORC3 SPDEF ATE1 EXOSC5 CFAP157 FSIP1 DRC9
DNAI3 RIIAD1 KRT75 RAD23B PDIA4 CCDC60 AXIN2 JPT2 CCER1 MROH6 CIMIP5 DRC2 KCTD8 VWA5B1 TM4SF1 GK5 SEC24D KLRD1 CYC1 CFAP54 OR2AG1 LRRC18 KIFC2 MYNN APOBEC3B
USP53 CHEK2 CPD HUWE1 DUSP11 TMEM216 PCDHGB6 KRT71 C2orf81 NFKB2 KIAA0040 STK33 APOBEC2 INHBE RPL13 FEM1B NIPAL2 NUB1 MDH1B TUBGCP3 DVL1 NAP1L5 FXR2 GKN1 GPR179
CYP2C18 TK1 ZNF879 SNAPC5 CHRNA3 ATP6V0E2 MRRF GON4L CRELD1 TSR2 RPGR IFT81 CNTRL MYCBP CCDC90B EME1 SPRYD7 KRT76 RBIS SHC3 HINT3 SLC15A3 PCDHGB7 LCA5 PDE6C
CTRL TTC29 CRELD2 ICE2 TRIM8 DDX50 GPM6A DNAH9 STPG4 VRK1 KRTCAP3 MRO GDF6 QPRT TTC27 TEX9 DGAT1 RASSF1 TXNIP SPINDOC RPL27A TDRD1 CA9 PDS5A RIMOC1
FTMT TICAM1 HPN DNAI7 MESP1 SSPOP ZNF467 NLRP9 CACFD1 ODAD1 MSX1 GIMAP1-GIMAP5 FAM161B HAUS1 RNF169 SMIM5 FXYD3 TGIF2 TSPAN6 FCN1 GNPDA2 SEPTIN12 MORN5 TMEM47 BLTP1
RSBN1L AGTRAP VPS18 IFT46 DDX3X CR1L WWP2 PIGB CDKN3 WDR27 CKAP2 PIERCE1 NUPR2 DLEC1 MORN3 MARVELD1 PDIA2 GOT1L1 BMPR1B XKR8 CCDC57 UGT2A2 PAX3 ANXA2 DNAH12
TEKT1 CUBN PDXK TMEM8B TBKBP1 RUMY1 SF3A3 SERPINB4 HSPH1 NPEPL1 FGF16 NR0B1 BNIP3L SPEF1 AIDA PSMB4 NKTR HIPK1 NKAIN3 DNAI4 SYK NHLH2 SPACA9 ZNF91 GPR151
PTBP1 SPMAP1 CAPSL CCL17 LRRC3B UVSSA MAP10 USP9X PRDX6 CYTH2 ADGRF4 OSBPL1A CFAP410 NOVA1 ARV1 MON1B ARHGAP30 SERPINB8 MYF5 ASL HPSE2 KMT2E PSMC3IP HEXD KIDINS220
C11orf65 AKNA FAM8A1 RBPMS TBCD CHORDC1 ETV4 STX7 STK3 CRB2 SNAPIN ABCG2 USP19 PRPS1L1 KDM4D SUCLG2 SCTR AK7 SLC35E3 DNAJC27 PPEF2 RTP1 MAPK8IP3 SLC5A9 CDH5
GALNT7 WWTR1 EMP1 AMTN OR9A2 PISD DYNLT5 TRIM63 WDR83 USF1 NHLRC3 BCAR3 ANKRD44 OR5AR1 SERTAD3 WDR77 TNFSF13 LARP7 RPL6 COLEC10 CEMIP2 TSHZ2 KIF24 IK OR52D1
ZNRF4 PCNX3 ELP2 ZNF780A YAE1 WDFY1 GMNC TMEM126A IFITM3 SLC38A10 PREPL DNAJA3 RCN2 AMN1 PADI2 CIAO2A MUSK TACC3 GJA1 NPR2 FHAD1 FBXO25 IZUMO3 TMPO SLF1
MCOLN1 GPBP1 NIPAL3 CAPN6 BBS9 FBXW8 STRA8 DDO TTLL9 AGXT MS4A13 DGKQ MGAT4C MAN2B2 LEP ATP13A5 HDHD3 NEXN SUCO ACTR1B ARFGAP2 SOCS3 CDK5 XBP1 COL11A2
CACHD1 ASCC1 COL5A3 HERC2 KIRREL2 PMPCA VPS36 OR4E2 IL4I1 PPY CCDC13 MTNAP1 ALDH16A1 TMEM39B WFIKKN2 PARP4 ANKRD13D CSNK1G3 DOP1B ZNF692 IQCB1 PTPDC1 PATL2 USF3 ELL3
MDM4 ZFHX4 OR6N1 CREBRF MICALL1 NPAS1 ARRDC3 CDC42BPG KCNK7 IFT27 COLGALT1 LOC100130301 MORN2 DAPP1 TAFA5 COQ4 KLK12 ACSM2A TAF1 LRFN5 GGNBP2 EQTN ACOX1 CCDC39 SLC17A9
CHCHD1 TUBAL3 GPRC5C DNAAF3 DSG2 BABAM1 LRRC43 PTPN1 IFNE TSNAXIP1 ZFP41 PDLIM4 LAMP2 ZNF777 OR2B11 FAM90A1 IQUB OR4N5 CD63 TMEM52 DRC11 LYRM2 SS18 RFX6 NTSR2
CHIA UBE2U HVCN1 CCL25 EBPL UBE2J1 AGBL5 KLRG2 HSPA5 ZNF286A YARS2 ARHGAP10 SBK3 CPXCR1 SMAP2 NUP133 ACTL6A MRPL33 COL15A1 CST11 NECTIN2 LCTL RFX7 SPAG6 AMOTL2
GLYCTK KIAA0825 CD69 LGALS3BP IDUA INTS8 ZPLD1 ZBTB4 CCDC191 DMRTB1 CCDC28A TMEM160 SNAP47 AKAP14 ENTPD5 MCM7 WRNIP1 PHF7 CMTM7 MME RHPN1 EXOSC10 YWHAQ THNSL2 MRPL4
QPCTL GDF5 DNAJC17 EIF3I CMA1 MPEG1 WDHD1 FARSB KREMEN1 ANTXR2 CEP112 CD109 PPIG BLOC1S2 PEAR1 GPAT3 FADS2 ZFP57 SGSM1 PRAM1 TRIM10 JAK1 FAM181B PLEKHB2 NMNAT2
HSP90B1 CNMD VPS51 CDH20 WDR44 ALPI KLHL41 CCDC47 ACMSD FREM2 SRSF1 CYP2J2 PCDHGB4 EFCC1 CA5A RAC3 AMT ST8SIA3 USP31 ZBTB7B FXYD6 TLCD4 TMTC4 FAM234A PCDHGA10
CCT2 UPK3B FAM229B ATP6V1C1 ANKRD23 ANKUB1 SMYD3 TNNI3 RAB33A SETDB2 EIF3G GRIN2D SPMIP10 PCDHGB3 NAALADL2 CRYBG3 DNAJC4 RAB3GAP1 PNMA8B CTBP1 PSD4 KRT81 CIMIP4 CIB2 HLF
ECT2 ANKRD61 VEZF1 KIZ PLCG1 PCSK4 REG3A SPSB3 DCTN1 LGALS3 VSIR HEATR6 GZMK MTRFR DZIP3 SRP72 IFT38 GBP7 SEMA6C TCOF1 LIN37 SLC16A13 TBC1D16 DNASE1 ADAM15
ARCN1 TM7SF3 ADAM32 UBE2O ALDH4A1 ZFYVE16 PAPSS2 ZNF354B SERPIND1 EAF2 L3MBTL4 ALG14 WDR38 PHLPP2 FAM20B RXFP4 RNF41 SDR16C5 RUSC2 PDGFRA BMX TIMP2 FERMT1 PCYT2 ZNF800
CRISPLD1 MAP3K19 PNMA5 SLC6A11 SERPINF2 TMEM176B DXO PAX6 SCNN1A TP53I13 ZSCAN26 ZDHHC1 SPOCK1 AP3M1 NEU4 VPS26C CUEDC1 ZAP70 DNAH7 BEX4 AGMO SCAF11 NUDT2 LIMD1 BIRC6
CLNK MICOS13 LRAT GABPB2 SH2D7 FAM227A ZNF423 CCR10 TMIGD1 MKI67 DYNLT1 WHR1 ADAM21 HGD SCUBE3 POFUT2 PTCHD1 CNOT2 GNAI2 FAM234B GYS2 UNC80 PARP10 ETNK1 DKK4
FCGR2B VWA3B GPC5 PCF11 IL18RAP ERCC5 PRPF6 STAU2 NOTCH4 IMMP2L FLYWCH1 CD83 SYT4 DNAH11 STARD4 EOGT TRPM7 OTX2 CERS3 FBXO16 PRXL2A CNTNAP4 NWD2 OR3A3 SRCAP
RALYL SLC5A7 C7orf25 STRA13 MANBA ZFP90 DDX24 PPARD ARHGEF28 MSANTD1 STX5 SLC67A1 PPP1R3F CELSR1 NBAS DUS3L DENND2B RPSA ATP5MC3 NPTX2 PRMT2 MKLN1 CFI IGSF8 MIA
NMRAL1 MINDY4 MYRFL PGLYRP3 ESAM NADK2 GRIP2 CCDC180 LOC100652824 PKD1L2 PLA2G4E OAT CHIT1 TACR1 SMARCA5 EFCAB5 FAM170A CFAP251 MALL AGXT2 FAM185A TPPP3 MRPL13 RGMA LPAR5
ANKRD52 IFRD2 ARHGEF15 CCDC177 AKR7A2 ROPN1L PITHD1 ANKRD24 CDON TRAF3IP2 NTN3 PCDHGA5 PPP2R3A BLTP2 APEH C1QTNF3 DNM1 DDX47 SCGN RBPMS2 CLEC18B COG4 SIX5 LAMP3 HIF3A
TNFSF18 SLIT2 BPIFC SKP2 CAPS2 SDC2 TATDN3 ABCC4 NADSYN1 VAPB TRUB1 RPL21 UGT2B7 PRPS2 ECE2 UBE2T SSR1 CNOT8 C5 OR1D2 FRMPD1 CSPP1 RDH10 RPL15 CHPT1
MAP4K1 PJA1 EPHA1 TUBGCP5 TMED6 ANXA1 EPCIP DNAJC3 PTOV1 CSTF2 OR1Q1 POLB MAB21L3 ENPP1 NLRC5 COBLL1 BACE1 KLHL18 MASTL PKIA GABRR2 ZNF608 SELENOS HPRT1 GPR156
ABRACL LUC7L2 BSCL2 ST8SIA2 OR1J1 ASPA ATG14 NFATC3 H2BC7 CIMAP1C C9orf50 FANK1 CFAP69 FFAR2 MFSD1 EXOC3L4 FANCD2OS ANO1 TFAM LRRN4 TRPM1 CHMP6 PATZ1 CREBZF RIMKLB
ALOXE3 TEX35 HSPD1 WRN PIRT ZNF521 FASN EPYC ZKSCAN5 TIMM13 CARMIL3 PRKX SNX31 GNG10 MPST CD300LB GTPBP10 OSM PAIP2 SAV1 ARL13B RPL27 LAYN LHPP MAST1
RRH ONECUT1 METTL21C MB PRR18 LTBP3 CCNL1 NDUFS6 NSUN4 FRMD4A CENPP MIX23 ZNF280D HDAC6 DPEP2 MMUT HMGN1 SLC27A1 MLF1 KBTBD4 AKAP13 TRIB3 BPNT2 SLC39A12 RPS24
CWC25 ZAN MBOAT2 ARRB1 PADI4 COL4A3 SORBS3 USP12 RBM12B PHYH RIC8A ST13 AMBN PSMG3 SSB CRYGD CBLN4 OAZ1 DRC5 RCN1 INHBA BCL2A1 EPHA8 SYNJ1 ZNF592
ATF5 ADH4 UGDH HYOU1 IQCK ZNF438 ADAMTS6 TP53 GPR35 KCNG2 KRT17 RDX IFT122 NEK5 CBLN2 LOC102723899 BOD1 PSMD4 PTGER2 ARHGAP19 MMP12 KISS1 FGFBP3 MRGPRX2 FPGS
MUC15 SYNE1 CXorf65 FOXF2 HPF1 UGT3A1 PAXX MRPS33 CHRNB3 FARSA EFHC1 PLOD1 SMARCA1 KRIT1 POPDC2 CHD2 KRT36 MR1 NDUFA12 DYNC2H1 ICA1L UBE2E3 PUF60 TM4SF20 KLHL14
RFX1 SLC1A5 C1D ARRB2 SLC71A1 FGFR3 GORAB RRAS COQ3 CHRDL1 GHR GSK3B MAK16 FBXO10 MGAT4A LCA5L PNP EEF1G

Low expression (576):
SYCN, DVL2, STRA6, C5orf47, ULK4, LRRC26, HPSE, AK9, RUNDC1, KRT23, MAN2A2, C8orf33, SYNRG, TRIM54, ADRB2, ZDHHC16, IL17RD, LIPI, MGAT4B, THAP7, TBCK, TRDMT1, ZSCAN10, TAC1, SH3BGRL,
COL14A1, KCNQ4, U2SURP, RNF213, THG1L, GATB, ABCA8, LPIN3, STARD6, MYO1F, SPATA13, POLR3GL, HSPA14, MALSU1, YJU2B, TWF1, SMCR8, ZC3HC1, UBA7, EGLN2, MEGF10, TMCO5A, ECM1, PRKCSH, RASSF7,
CXCR3, KPLCE, FBLN5, DCUN1D3, ANGPTL2, NUAK1, BRMS1, PRKCI, TMEM140, RMND5B, SF3B3, SOST, LRRC73, RCOR1, TAOK3, BTG3, NOL8, S100A14, CD302, LSM4, UCK2, FAM78A, LYPLA2, MMS22L, ITGAL,
HS3ST1, PIN1, MYL1, MMP19, ST6GALNAC6, C16orf86, NCSTN, INTS6L, ITGBL1, DSE, VCPIP1, ARAP2, PCDHB15, MAIP1, SHB, SPEM1, TM9SF2, SCMH1, GGT6, DMP1, TRH, CNKSR2, OPA3, GSTM5, TEAD4,
NUDT9, ZNF613, MUTYH, SLK, TXLNA, GPR21, SLC7A2, IGF2BP2, ROR2, LY86, POLR3C, HMG20B, DFFA, ATF6, NDUFA2, LYSMD1, AMBRA1, MECOM, TMEM139, PLAG1, RRP36, BAX, CRTAP, IL7, ACAP1,
SNRPB2, IGF2BP3, KCNA3, HTR3B, GANC, ITIH4, CACNB4, CETN1, CYP2U1, MINDY2, INO80C, PTK2B, SAA1, MAGEB18, DOK4, KHDRBS1, FMN1, TUFM, GDI2, TBR1, MAT1A, NIBAN1, PARP14, TSC22D2, PLA2G4D,
HMGXB3, EHD2, NSUN5, CXCL16, PRKD1, ZBTB18, SATB2, SMYD1, CEP162, SLC25A30, TFEC, GTF2H1, ALPL, POU2AF2, RAB3GAP2, CASP3, TMC2, TLX3, ZFAT, RAPGEF3, RYK, TATDN1, AFM, SLC2A12, NHEJ1,
SLC26A9, SF3B5, C2orf69, LARP4B, PSMD2, ANKRD40, NANOS2, CFAP298, LRFN4, TUT7, PI15, VSIG1, CCPG1, CD40LG, SLC27A5, GPT, CRISPLD2, RRAGA, RECQL, GCM1, ADORA2B, GYPC, POC1A, TRAF3, METTL23,
CPA2, UBE2E1, C1RL, TRPM8, OVOS2P, GADL1, CEP95, OR13G1, ACTRT2, LHX6, PFN4, CD177, MARK2, PDCD11, RAB7B, SETD7, CCL20, C10orf71, RBPJL, WWC1, TCAF2, VPS37B, SENP1, STN1, LOC100505478,
CLEC6A, ARHGEF9, TMEM62, SKIC2, APBA2, SIGLEC10, PRP4K, FOSL2, PKP4, MUC13, BRAP, GEN1, RTL3, CYB5R1, CZIB, CCL21, NMRK1, DLGAP1, FGFR1OP2, TAF2, TMCC3, LIN54, SPTLC3, TAL2, METTL13,
NCF4, NQO2, PRSS21, C1orf116, SERINC2, TGM5, NR1H3, CD226, PHTF1, OLFML2B, TNNT3, ABCD2, ZFC3H1, TBCCD1, MRPS21, FXYD5, IPMK, LYAR, PCTP, NABP2, SNX7, ATG9A, TMEM205, TSPO, ZKSCAN8,
FNDC11, B4GALT2, TOPBP1, CANT1, TUSC2, C1QTNF12, SLC12A8, PKP2, YBX1, ANXA10, IFNGR2, ANKZF1, OCSTAMP, H2BC10, AKAP3, E2F4, PSMB7, TLE4, MTF1, NCOA2, TNNI3K, NCKAP1, TM6SF1, CRHR2, SLC26A4,
TRMT6, MFAP5, PCDHAC1, TDRD3, ZNF322, XDH, GFM2, P2RY2, DISC1, ESRP1, CAD, PEBP4, HOXD3, TMEM128, MTMR2, TLR5, ENTR1, ATF4, PRELID3A, ADAMTS17, FBXO2, MTPN, PRRG4, CRH, C3orf38,
HDDC2, MYO5B, NAA60, PSCA, GATA4, GPBAR1, PPL, COL23A1, FTSJ1, DNMBP, MTA2, GTF3C4, FHL2, ANKS1B, MYRF, RNF40, CIMAP1D, SOFU1, EIF2AK1, TIPE2, CSRNP1, TOR1AIP1, NIFK, TPK1, C17orf67,
SAPCD2, HNRNPH2, TMEM81, CIZ1, ZNF287, RMDN3, APOBEC4, NELFE, POF1B, CMKLR1, XPOT, CSRNP2, ZNF8, PHF3, CCR7, TRAPPC2, KCTD15, FOXR1, RBM28, ANKAR, ZNHIT1, COQ10B, SIAH3, MFAP1, STUB1,
MICU1, SIGLECL1, ZBTB43, NFATC4, SUGCT, TMUB1, FGD4, LRRC8E, NME6, MEI1, NDFIP2, NAALAD2, SLC35B4, MARS1, PLPPR5, TMEM26, SNX4, CBY2, RORC, GCGR, CDCP1, RGS19, CAND1, KIN, GAPDHS,
TAS2R39, DMRT2, OAZ2, HDLBP, CRABP2, ADGRA2, SLC7A14, ACSM3, BZW2, BOLA3, BAZ2A, KNG1, RC3H1, ADAD2, VNN1, ARPP19, SLC28A2, HYCC2, SLC27A3, GRAMD1B, VPS4A, LMX1A, DEPP1, PGBD5, DELE1,
ZNF750, TBC1D12, UBR7, DEPDC1, SORBS2, SLC25A45, REL, SIX1, GDF1, SYCE2, UROS, BORCS8, BDKRB2, GLMN, THUMPD1, LCMT1, GCM2, DCAF15, CCDC12, USH1C, TMEM60, UNC119B, PCDHGC5, SCGB1A1, CCDC198,
PAK6, ADRA2A, INSM2, TAF5L, RAB5IF, CIMIP6, ACAP3, NME1, TMEM120A, TFEB, AGFG2, GBGT1, VAMP7, ABCC1, TMEM71, TBL3, SIGMAR1, THRSP, ZNF691, BRS3, GTF2F2, ZNF668, PAQR4, TFB1M, LXN,
PLA2G5, CALU, ACSL6, BCHE, MIOS, PFDN1, ZNF48, TOMM40L, STARD8, SPDL1, SCP2, CSNK2B, B3GNT4, PFKFB4, USP1, GDPGP1, POLR2G, CCDC154, DDX27, STAB2, COPE, TOMM40, RNF19A, CYP1A2, MAD2L1,
ATP2B2, PLPP6, ALDOA, PDE10A, VPS53, BLM, CASS4, OOSP2, OXSM, NLRP4, GALNT18, BBLN, MED23, AIMP1, PHRF1, CSNK1D, COXFA4L3, CCDC42, ANKRD33B, INTS7, IPO13, OCEL1, WDR70, KCNMB3, CTSE,
GPR158, MFAP4, TM7SF2, KLC3, SLC60A2, MED10, MTIF3, TTI2, SELENOO, TBX15, APOA2, TPX2, UGT1A1, ILF2, HIBCH, CORIN, PCDHB1, DHDH, CBX1, BUD23, SFTPD, CPLX4, PPP1R14B, OGG1, BORA,
COPS8, SOX30, CDYL, CRACR2A, PPP3R1, GSTO1, GLRA4, TMEM65, PRKAR1A, ISX, EIF2B4, GPR88, CLMP, PPP1R3C, LIPM, PRKAG3, CDV3, ZNF710, CPSF4L, DPF2, NAA10, OTUD6B, MAP3K5, PDILT, SLC7A8,
P2RX3
